Relations of Homo sapiens NUS1 in curated interaction databases, through Pathway Commons

NUS1 interacts with ACTB (IntAct/BioGRID) [PMID 28514442]; ADGRG5 (IntAct/BioGRID) [PMID 28514442]; AKAP1 (BioGRID) [PMID 34079125]; APLNR (IntAct/BioGRID) [PMID 28514442, 33961781]; ARSL (BioGRID) [PMID 33961781]; BCAP31 (BioGRID) [PMID 34079125]; BSCL2 (BioGRID) [PMID 33961781]; C10orf95 (IntAct) [PMID 21572394]; C3orf52 (BioGRID) [PMID 33961781]; C5AR2 (IntAct/BioGRID) [PMID 28514442, 33961781]; CCDC47 (BioGRID) [PMID 35271311]; CDC42 (BioGRID) [PMID 31871319]; CHRNA9 (IntAct/BioGRID) [PMID 28514442, 33961781]; CTLA4 (BioGRID) [PMID 33961781]; CX3CL1 (BioGRID) [PMID 33961781]; DHDDS (IntAct/BioGRID) [PMID 26186194, 28514442, 33961781]; EFNB2 (IntAct/BioGRID) [PMID 28514442, 33961781]; GJD3 (BioGRID) [PMID 34079125]; GYPA (BioGRID) [PMID 33961781]; HLA-C (IntAct/BioGRID) [PMID 28514442]; HLA-DPA1 (IntAct/BioGRID) [PMID 26186194, 28514442]; HNRNPH1 (BioGRID) [PMID 26760575]; HSCB (IntAct/BioGRID) [PMID 28380382]; HSD3B7 (BioGRID) [PMID 34079125]; HSPA8 (IntAct/BioGRID) [PMID 28514442, 33961781].
NUS1 interacts with IL17RB (BioGRID) [PMID 33961781]; ITGA8 (BioGRID) [PMID 33961781]; KCNA2 (BioGRID) [PMID 33961781]; KCNC4 (IntAct/BioGRID) [PMID 28514442, 33961781]; LCTL (BioGRID) [PMID 33961781]; LDLRAD1 (BioGRID) [PMID 33961781]; LMBR1L (BioGRID) [PMID 31073040]; LRP3 (BioGRID) [PMID 33961781]; LRRTM1 (IntAct/BioGRID) [PMID 28514442]; MARCHF4 (BioGRID) [PMID 33961781]; OTULINL (BioGRID) [PMID 31056421]; PCDHA3 (IntAct/BioGRID) [PMID 28514442, 33961781]; PCDHAC2 (IntAct/BioGRID) [PMID 28514442]; PCDHB3 (BioGRID) [PMID 33961781]; POTEI (IntAct/BioGRID) [PMID 28514442, 33961781]; PTGER3 (IntAct/BioGRID) [PMID 28514442]; RAC2 (BioGRID) [PMID 31871319]; RHOA (BioGRID) [PMID 31871319]; RHOB (BioGRID) [PMID 31871319]; RHOC (BioGRID) [PMID 31871319]; RHOJ (BioGRID) [PMID 31871319]; RNF4 (BioGRID) [PMID 29180619]; RTN4 (IntAct/DIP) [PMID 16835300]; SAAL1 (BioGRID) [PMID 33961781]; SLC31A1 (BioGRID) [PMID 33961781].
NUS1 interacts with SPINT2 (IntAct/BioGRID) [PMID 26186194, 28514442, 33961781]; TCTN2 (IntAct/BioGRID) [PMID 26638075, 28514442, 33961781]; TCTN3 (IntAct/BioGRID) [PMID 26638075]; TM4SF5 (BioGRID) [PMID 33961781]; TMED7 (BioGRID) [PMID 33961781]; TMEM30B (IntAct/BioGRID) [PMID 28514442]; TSPAN15 (BioGRID) [PMID 33961781]; ZDHHC12 (BioGRID) [PMID 33961781]; ZNRF4 (IntAct/BioGRID) [PMID 28514442]; ZRANB1 (BioGRID) [PMID 35944360].
NUS1 is affected by magnesium(2+) (IntAct) [PMID 14681455, 25066056, 32817466, 33077723].
NUS1 is in a complex with DHDDS (IntAct/CORUM) [PMID 14681455, 21572394, 25066056, 32817466, 33077723].